Set: ureteric bud development
Species: Homo sapiens
Database: Harmonizome dataset GO Biological Process Annotations
Description: The process whose specific outcome is the progression of the ureteric bud over time, from its formation to the mature structure. (Gene Ontology, GO_0001657)
Link: http://amigo.geneontology.org/amigo/term/GO:0001657
Set type: biological process
Association: gene-biological process associations from curated gene annotations
Measurement: association by literature curation

Genes (40):
TCF21 SMAD5 SALL1 TSHZ3 CRLF1 ARG2 LHX1 SDC1 SMAD1 BMPER SMAD7 TGFB1 SMAD9 FOXC2 CER1 EPCAM FGFR2 RARB ROBO2 SPRY1 GDF11 WT1 SLIT2 CAT BMP4
BMP7 SMAD6 SIM1 FOXC1 SMAD2 SMAD3 SFRP1 OSR1 RET RARA FGFR1 NPNT BDNF SIX1 SDC4
